microRNA set: cellular biogenic amine metabolic process
Species: Mus musculus
Database: miEAA, miRPathDB GO Biological process mature

microRNAs (4):
mmu-miR-540-5p, mmu-miR-5124a, mmu-miR-5110, mmu-miR-764-3p
